tRNA pseudouridine(31) synthase activity
Bos taurus, Gene Ontology annotations

Catalysis of the reaction: uridine(31) in tRNA = pseudouridine(31) in tRNA.

Identifier: GO:0160152
Parent terms: is a tRNA pseudouridine synthase activity
Aspect: molecular function
Evidence codes: IEA electronic annotation

Genes annotated directly (1):
- RPUSD2 (RNA pseudouridine synthase domain containing 2): enables, IEA
